Organism: Aspergillus nidulans FGSC A4
Source: Gene Ontology annotations
Aspect: molecular function
Evidence codes: IBA biological aspect of ancestor; IEA electronic annotation

Genes annotated directly (4):
- ANIA_00228: enables, IEA | contributes to, IEA
- ANIA_05514: enables, IBA
- ANIA_05992 (mini-chromosome maintenance complex protein 7): enables, IEA | contributes to, IEA
- ANIA_06070: enables, IEA | contributes to, IEA

Genes annotated directly: enables, IEA (9):
- ANIA_02491
- ANIA_03797
- ANIA_07994
- ANIA_08201
- ANIA_10497
- dbp9
- ku70
- ku80
- pif1

Genes annotated directly: enables, IBA; IEA (4):
- chl1
- ANIA_09436
- rvb2
- rvb1

Further genes annotated to more specific terms (12):
ANIA_00646, ANIA_02087, ANIA_02739, ANIA_03653, ANIA_04432, ANIA_05092, ANIA_05278, ANIA_05617, ANIA_06707, ANIA_07652, ANIA_10757, mph1

GO term: DNA helicase activity
Unwinding of a DNA helix, driven by ATP hydrolysis.
Identifier: GO:0003678
Synonyms: ATP-dependent DNA helicase activity
Parent terms: is a helicase activity; is a ATP-dependent activity, acting on DNA
Child terms with annotated genes: four-way junction helicase activity (7); single-stranded DNA helicase activity (8); double-stranded DNA helicase activity (1); 3'-5' DNA helicase activity (16); 5'-3' DNA helicase activity (9); forked DNA-dependent helicase activity (1)
